Set: paricalcitol
Species: Homo sapiens
Database: Harmonizome dataset CTD Gene-Chemical Interactions
Link: http://ctdbase.org/detail.go?type=chem&acc=C084656
Set type: chemical
Association: gene-chemical associations by manual literature curation
Measurement: association by literature curation

Genes (24):
- SMAD2 (SMAD family member 2)
- PTGS2 (prostaglandin-endoperoxide synthase 2)
- PPARG (peroxisome proliferator activated receptor gamma)
- SOD2 (superoxide dismutase 2)
- TNFSF11 (TNF superfamily member 11)
- TNF (tumor necrosis factor)
- CYBA (cytochrome b-245 alpha chain)
- TNFRSF11B (TNF receptor superfamily member 11b)
- EDN1 (endothelin 1)
- PRKCA (protein kinase C alpha)
- PTH (parathyroid hormone)
- SERPINE1 (serpin family E member 1)
- CD14 (CD14 molecule)
- THBS1 (thrombospondin 1)
- NOS2 (nitric oxide synthase 2)
- RELA (RELA proto-oncogene, NF-kB subunit)
- CCL2 (C-C motif chemokine ligand 2)
- NOS3 (nitric oxide synthase 3)
- NCOR1 (nuclear receptor corepressor 1)
- SOD1 (superoxide dismutase 1)
- VDR (vitamin D receptor)
- ITGAM (integrin subunit alpha M)
- THBD (thrombomodulin)
- TGFB1 (transforming growth factor beta 1)
